microRNA set: transcription factor TFIIH core complex (GO:0000439)
Species: Homo sapiens
Database: miEAA, GO Annotations indirect mature

microRNAs (177):
hsa-miR-1-3p, hsa-miR-100-5p, hsa-miR-106a-5p, hsa-miR-106b-5p, hsa-miR-1200, hsa-miR-122-3p, hsa-miR-122-5p, hsa-miR-1226-3p, hsa-miR-1250-3p, hsa-miR-1277-5p, hsa-miR-1285-5p, hsa-miR-1289, hsa-miR-129-5p, hsa-miR-1301-3p, hsa-miR-132-3p, hsa-miR-143-3p, hsa-miR-150-5p, hsa-miR-153-5p, hsa-miR-15a-5p, hsa-miR-16-5p, hsa-miR-17-5p, hsa-miR-186-3p, hsa-miR-186-5p, hsa-miR-190a-3p, hsa-miR-192-5p,
hsa-miR-197-3p, hsa-miR-1976, hsa-miR-199a-3p, hsa-miR-19a-5p, hsa-miR-19b-1-5p, hsa-miR-19b-2-5p, hsa-miR-2052, hsa-miR-20a-5p, hsa-miR-20b-5p, hsa-miR-215-5p, hsa-miR-223-5p, hsa-miR-2276-5p, hsa-miR-26b-5p, hsa-miR-302a-3p, hsa-miR-302b-3p, hsa-miR-302c-3p, hsa-miR-302d-3p, hsa-miR-302e, hsa-miR-30a-5p, hsa-miR-3198, hsa-miR-3199, hsa-miR-324-3p, hsa-miR-33a-5p, hsa-miR-365a-5p, hsa-miR-365b-5p,
hsa-miR-3680-3p, hsa-miR-372-3p, hsa-miR-373-3p, hsa-miR-378a-5p, hsa-miR-3977, hsa-miR-411-5p, hsa-miR-423-3p, hsa-miR-4279, hsa-miR-4287, hsa-miR-4294, hsa-miR-4307, hsa-miR-4309, hsa-miR-4324, hsa-miR-4325, hsa-miR-4438, hsa-miR-4445-5p, hsa-miR-4469, hsa-miR-4495, hsa-miR-450b-5p, hsa-miR-4524a-3p, hsa-miR-4524b-3p, hsa-miR-4534, hsa-miR-4643, hsa-miR-4645-5p, hsa-miR-466,
hsa-miR-4673, hsa-miR-4685-3p, hsa-miR-4695-3p, hsa-miR-4708-5p, hsa-miR-4716-5p, hsa-miR-4722-3p, hsa-miR-4731-5p, hsa-miR-4757-5p, hsa-miR-4760-3p, hsa-miR-4770, hsa-miR-4789-3p, hsa-miR-484, hsa-miR-493-5p, hsa-miR-5011-5p, hsa-miR-507, hsa-miR-508-5p, hsa-miR-5089-5p, hsa-miR-511-3p, hsa-miR-512-3p, hsa-miR-519d-3p, hsa-miR-520a-3p, hsa-miR-520b-3p, hsa-miR-520c-3p, hsa-miR-520d-3p, hsa-miR-520e-3p,
hsa-miR-520g-3p, hsa-miR-520h, hsa-miR-526b-3p, hsa-miR-544b, hsa-miR-548a-5p, hsa-miR-548ab, hsa-miR-548ad-5p, hsa-miR-548ae-5p, hsa-miR-548ak, hsa-miR-548am-5p, hsa-miR-548ap-5p, hsa-miR-548aq-5p, hsa-miR-548ar-5p, hsa-miR-548as-5p, hsa-miR-548au-5p, hsa-miR-548av-5p, hsa-miR-548ay-5p, hsa-miR-548b-5p, hsa-miR-548bb-5p, hsa-miR-548c-5p, hsa-miR-548d-5p, hsa-miR-548h-5p, hsa-miR-548i, hsa-miR-548j-5p, hsa-miR-548k,
hsa-miR-548l, hsa-miR-548o-5p, hsa-miR-548w, hsa-miR-548y, hsa-miR-551b-5p, hsa-miR-557, hsa-miR-5580-3p, hsa-miR-5589-5p, hsa-miR-559, hsa-miR-562, hsa-miR-5680, hsa-miR-5696, hsa-miR-5697, hsa-miR-574-5p, hsa-miR-579-3p, hsa-miR-6088, hsa-miR-619-5p, hsa-miR-642a-5p, hsa-miR-6504-3p, hsa-miR-6506-5p, hsa-miR-6514-5p, hsa-miR-660-3p, hsa-miR-664a-3p, hsa-miR-664b-3p, hsa-miR-6727-3p,
hsa-miR-6744-3p, hsa-miR-6747-3p, hsa-miR-6759-3p, hsa-miR-6778-3p, hsa-miR-6791-3p, hsa-miR-6807-5p, hsa-miR-6814-5p, hsa-miR-6823-5p, hsa-miR-6829-3p, hsa-miR-6832-5p, hsa-miR-6867-3p, hsa-miR-6867-5p, hsa-miR-6869-5p, hsa-miR-6878-3p, hsa-miR-6892-3p, hsa-miR-7113-3p, hsa-miR-7151-3p, hsa-miR-770-5p, hsa-miR-7703, hsa-miR-8052, hsa-miR-8054, hsa-miR-8055, hsa-miR-8082, hsa-miR-891b, hsa-miR-93-5p,
hsa-miR-98-5p, hsa-miR-99a-5p
